# DNA ligase IV deficiency

Organism: Saccharomyces cerevisiae S288C
Source: Alliance of Genome Resources disease annotations
Evidence codes: IEA electronic annotation

A combined T cell and B cell immunodeficiency that has material basis in a mutation in the LIG4 gene, a DNA ligase, encoding a protein essential for V(D)J recombination and DNA double-strand break (DSB) repair through nonhomologous end joining (NHEJ). Patients present with immunodeficiency and developmental and growth delay.

Associated genes (1):
- DNL4 (DNA ligase (ATP) DNL4): implicated via orthology, IEA based on LIG4 (Hsa), Lig4 (Mmu)

Identifier: DOID:0060021
Synonyms: DNA Ligase IV Syndrome; LIG4-related disorder; LIG4-related disorders; LIG4 Syndrome
Parent terms: is a autosomal recessive disease; is a combined T cell and B cell immunodeficiency; is a Growth Disorders; is a Craniofacial Abnormalities
